Organism: Mus musculus
Source: Mouse Genome Informatics, Mammalian Phenotype annotations of single-gene genotypes

Genes whose perturbation gives this phenotype (9):
- Adam17 (a disintegrin and metallopeptidase domain 17): Adam17<m1Btlr>/Adam17<m1Btlr> PMID:21041656
- Cd44 (CD44 antigen): Cd44<tm1Mak>/Cd44<tm1Mak> PMID:11935029
- Dtx1 (deltex 1, E3 ubiquitin ligase): Dtx1<tm1.2Mzl>/Dtx1<tm1.2Mzl> PMID:19592273
- Il1r1 (interleukin 1 receptor, type I): Il1r1<tm1Imx>/Il1r1<tm1Imx> PMID:19389930
- Klra8 (killer cell lectin-like receptor, subfamily A, member 8): Klra8<Cmv1-r>/Klra8<Cmv1-r> PMID:15784573
- Misp (mitotic spindle positioning): Misp<em2Nsas>/Misp<em2Nsas> PMID:36596561
- Msmp (microseminoprotein, prostate associated): Msmp<em1Jzx>/Msmp<em1Jzx> PMID:31813573
- Spon1 (spondin 1, (f-spondin) extracellular matrix protein): Spon1<tm1Gdpa>/Spon1<tm1Gdpa> PMID:24875054
- Tmem219 (transmembrane protein 219): Tmem219<tm1(KOMP)Vlcg>/Tmem219<tm1(KOMP)Vlcg> PMID:27629921

Phenotype: decreased transforming growth factor beta level
reduced concentration of a paracrine growth factor that has a potential role in embryonic development, cellular differentiation, hormone secretion, and immune function
Identifier: MP:0008838
Synonyms: decreased bone-derived transforming growth factor level; decreased milk growth factor level; decreased platelet transforming growth factor level; decreased TGF-beta level; decreased TGFbeta level; reduced bone-derived transforming growth factor level
Parent terms: is a abnormal transforming growth factor beta level; is a decreased protein level
